Ramer Ladda syndrome
Homo sapiens, Enrichr library DisGeNET

Set type: genes associated with a disease
Resource: https://www.disgenet.org

Genes (9):
CYP26B1, FGF9, FGFR1, FGFR2, GDF5, POR, PTDSS1, TBX15, WNT7A
